GO term: mitochondrial ATP transmembrane transport
Species: Bos taurus
Database: Gene Ontology annotations
Description: The process in which ATP is transported across a mitochondrial membrane, into or out of the mitochondrion.
Identifier: GO:1990544
Parent terms: is a ATP transport; is a purine-containing compound transmembrane transport; is a nucleotide transmembrane transport
Aspect: biological process
Evidence codes: IBA biological aspect of ancestor; IEA electronic annotation; ISS sequence or structural similarity

Genes annotated directly (8):
- LOC530689 (solute carrier family 25 (mitochondrial carrier; phosphate carrier), member 24-like): involved in, IBA
- A0A3Q1ME66: involved in, IEA; IBA
- SLC25A31 (solute carrier family 25 member 31): involved in, IEA; IBA
- SLC25A41 (solute carrier family 25 member 41): involved in, ISS; IBA
- SLC25A5 (solute carrier family 25 member 5): involved in, IEA; ISS; IBA
- SLC25A24 (solute carrier family 25 member 24): involved in, IBA; IEA
- SLC25A6 (solute carrier family 25 member 6): involved in, IEA; IBA
- SLC25A4 (solute carrier family 25 member 4): involved in, IEA; ISS; IBA
